Relations of Homo sapiens GDAP1L1 in MSigDB transcription factor motif sets, through Pathway Commons

GDAP1L1 has its expression controlled by AR; LEF1; MAZ; NF1; POU2F1; REST.